immunodeficiency 73b with defective neutrophil chemotaxis and lymphopenia
Homo sapiens, Alliance of Genome Resources disease annotations

A combined immunodeficiency characterized by onset of recurrent infections in infancy or early childhood and variable immune system abnormalities including B- and T-cell lymphopenia, decreased immunoglobulin subsets, decreased TCR excision circles and dysfunctional T cells, decreased NK cells, neutropenia, and impaired neutrophil chemotaxis that has material basis in heterozygous gain-of-function mutation in the RAC2 gene on chromosome 22q13.1.

Identifier: DOID:0112061
Synonyms: IMD73B; Immunodeficiency 73B
Parent terms: is a autosomal dominant disease; is a combined immunodeficiency
Evidence codes: IAGP association of genotype and phenotype; IEA electronic annotation

Associated genes (1):
- RAC2 (Rac family small GTPase 2): implicated, IAGP | implicated via orthology, IEA based on Rac2 (Mmu)
